Organism: Homo sapiens
Source: miEAA, miRBase Cluster precursor

microRNAs (2):
- hsa-mir-3179-4
- hsa-mir-3670-4

microRNA set: chr16 18488301 18494576
